Organism: Mus musculus
Source: TFLink, small-scale evidence

Targets (6):
- Runx2 (runt related transcription factor 2): inferred by curator [TRRUST]; PMID 29087512, 17060321
- Bglap (bone gamma carboxyglutamate protein): inferred by curator [TRRUST]; PMID 29087512, 15456894
- Hsd3b6 (hydroxy-delta-5-steroid dehydrogenase, 3 beta- and steroid delta-isomerase 6): inferred by curator [TRRUST]; PMID 11773066, 29087512
- Dspp (dentin sialophosphoprotein): inferred by curator [TRRUST]; PMID 22351765, 29087512
- Pgf (placental growth factor): inferred by curator [TRRUST]; PMID 29087512, 17110422
- Mmp9 (matrix metallopeptidase 9): inferred by curator [TRRUST]; PMID 29087512, 23657566

Transcription factor: Dlx3 (distal-less homeobox 3)
